Gene list: GOBP_CARDIAC_MUSCLE_CELL_FATE_COMMITMENT
Species: Homo sapiens
Database: MSigDB 2026.2.Hs, GO biological process
Description: cardiac muscle cell fate commitment
Exact source: GO:0060923

Members (6):
ACVR1, MIR19B1, TBX18, TBX5, WNT3A, WT1
